Relations of Saccharomyces cerevisiae RRP8 in curated interaction databases, through Pathway Commons

RRP8 interacts with CHD1 (IntAct) [PMID 16429126]; GAR1 (IntAct) [PMID 10864042]; GBP2 (IntAct) [PMID 16429126]; IMD3 (IntAct) [PMID 16429126]; IMD4 (IntAct) [PMID 16429126]; NOC4 (BioGRID) [PMID 29361028]; NOP56 (IntAct) [PMID 16429126]; PAB1 (IntAct) [PMID 16429126]; PUS7 (IntAct) [PMID 16429126]; RFC1 (IntAct) [PMID 16429126]; RFC3 (IntAct) [PMID 16429126]; RFC4 (IntAct) [PMID 16429126]; RPL3 (IntAct) [PMID 10864042]; RPS20 (IntAct) [PMID 16429126]; SSA1 (IntAct/BioGRID) [PMID 19536198]; SSA2 (IntAct) [PMID 19536198]; TIF1 (IntAct) [PMID 16429126]; TOP1 (IntAct) [PMID 16429126]; TRA1 (IntAct) [PMID 16429126]; XRN1 (IntAct) [PMID 16429126].